Organism: Mus musculus
Source: CellMarker 2.0
Tissue: Lymphoid tissue
Condition: Breast Cancer

Marker genes (1):
- Cd4 (CD4 antigen): experiment (PMID 33117603)

Cell type: CD4+ T cell, Lymphoid tissue, Breast Cancer
Cell Ontology: CL:0000624
Papers: Single-cell analysis reveals immune modulation and metabolic switch in tumor-draining lymph nodes. Oncoimmunology 2020 (PMID 33117603)
